Organism: Homo sapiens
Source: Human Phenotype Ontology gene annotations

Genes with this phenotype in their diseases (10):
- COL1A1 (collagen type I alpha 1 chain): Ehlers-Danlos syndrome, arthrochalasia type (OMIM:130060)
- COL1A2 (collagen type I alpha 2 chain): Ehlers-Danlos syndrome, arthrochalasia type, 2 (OMIM:617821)
- COL5A1 (collagen type V alpha 1 chain): Multifocal Fibromuscular Dysplasia (OMIM:619329, 3/6)
- EFEMP2 (EGF-like fibulin extracellular matrix protein 2): Autosomal recessive cutis laxa type 1 (ORPHA:90349, frequent)
- FBLN5 (fibulin 5): Autosomal recessive cutis laxa type 1 (ORPHA:90349, frequent)
- IFIH1 (interferon induced with helicase C domain 1): Singleton-Merten syndrome 1 (OMIM:182250, 8/9)
- LTBP1 (latent transforming growth factor beta binding protein 1): Autosomal recessive cutis laxa type 1 (ORPHA:90349, frequent)
- PLOD1 (procollagen-lysine,2-oxoglutarate 5-dioxygenase 1): Kyphoscoliotic Ehlers-Danlos syndrome due to lysyl hydroxylase 1 deficiency (ORPHA:1900, frequent)
- RIGI (RNA sensor RIG-I): Singleton-Merten syndrome 2 (OMIM:616298, 1/11)
- TNXB (tenascin XB): Ehlers-Danlos syndrome due to tenascin-X deficiency (OMIM:606408, 12/18)

Further genes annotated to more specific terms (22):
HNRNPH1, GLI3, RMRP, KIF22, PUF60, GALNS, COL2A1, DDR2, CHD7, GNPTAB, FLNB, DONSON, ARSL, B3GALT6, IDUA, GLB1, XYLT1, DCHS1, BPNT2, MMP2, ADAMTS2, MADD

Phenotype: Joint subluxation
A partial dislocation of a joint.
Identifier: HP:0032153
Parent terms: is a Abnormal joint morphology
Child terms with annotated genes: Radial head subluxation (9); Cervical subluxation (11); Shoulder subluxation (3); Recurrent mandibular subluxations (1)
